Transcription factor: ZNF655 (zinc finger protein 655)
Species: Homo sapiens
Database: ChEA3 tissue library, innate immunity
Content: genes co-expressed with the factor in samples of this tissue

Co-expressed genes (300):
TRMT2B, ZNF736, NCOA3, ANKRD44, VTI1A, CASP8, TTC31, MOB1A, PHYKPL, CCDC69, ZNF800, CDC40, MSL3, RP11-244H3.4, LONP2, HNRNPA1P49, UBE2D3, TRAPPC10, PTPRE, SNAP23, DAZAP2, ZNF808, TRAPPC8, POLK, MIS18BP1,
VAMP1, MDM4, ELF1, RP11-488L18.4, ZFC3H1, RP11-252A24.2, ZNF689, RESF1, IRAK4, SCAF11, BMS1P4, ZNF407, NECAP1, TSSK4, ELOCP19, TIRAP, RNF41, TEP1, DOCK8, ZNF141, MTM1, SPOPL, IKZF1, MBNL1, NBPF10,
TRIM52, PTPRC, RNPC3, RFX5, N4BP2L2, CNTRL, TRIM38, USP15, DNAH1, SRSF6, TMEM43, RBM48, ZNF528, NFATC2IP, FBXO9, RNF6, RASSF5, PLEKHM1P1, NSUN3, QTRT2, RIC1, KDM5A, THAP6, WASH5P, MRE11,
TUT7, ZNF839, STK17B, ZBTB40, RP11-1415C14.3, ORMDL1, ZNF619, RNFT1, TUBGCP6, PDPK2P, UBR2, TAOK3, MTRR, KRR1P1, CCNL1, SETX, ADPGK, ACTR3, TATDN2P2, AL354822.1, CD53, STAT6, KHNYN, RP11-188C12.2, SPDYE2,
RPS6KA3, RP11-124L9.1, TES, CDC42SE1, ING3, ERMN, TRAM1, PRKCB, GNL3L, PGBD2, GIT2, SH2B3, RP11-835E18.4, ANKRD49, RAB11FIP1P1, HMBOX1, ZNF266, RP11-34E5.4, GTF3C2, SETDB1, ZNF586, COG2, PTPN22, PAX4, SEC14L1P1,
SLC67A2, RELT, ATP11B, NUP98, RGL4, CDK12, RPL32P3, PRKD3, CES4A, MCM9, TYW3, LRRFIP1, DNHD1, SYNE3, CASS4, PSTK, RP11-274B21.1, STX17, PMS2P9, SRSF11, BTAF1, TPP2, CLINT1, USPL1, POLR3E,
WAPL, AQR, METTL25, P2RX1, CCDC91, AF011889.5, BNIP2, TRAPPC11, IGHJ5, HTATSF1P2, WDR55, EP400P1, FGD2, TLR1, SEPSECS, RCL1, SLC10A7, SFT2D2, BTN3A3, SLC25A20, USP3, UBXN4, CC2D2B, ACAP2, PIK3CG,
ZNF169, MTCO3P29, ABHD18, ZNF235, INO80, RP5-1021I20.4, MTHFD2L, IKBKB, SLC7A6, ATAD2B, ROCK1, THUMPD2, RBMS1P1, LTB4R2, INPP5D, VAMP7, POLR1HASP, PIAS1, GGA3, ZNF551, DOCK5, TLN1, ITPR1, RICTOR, SPDYE15,
SLC25A40, OFD1, TUBGCP3, PIK3CD, LINC01347, ANAPC5, SMG1P3, INTS6, ZNF852, FDPSP3, CNOT2, UTRN, HEMGN, PDXDC2P, MORC3, UBE2J1, GAPT, AC002400.1, ADAT1, TPTEP1, CRYBG1, CICP14, AKAP13, CMTM6, PRR4,
NCKAP1L, SEC31A, MZF1, ZNF100, GALT, ATP6V0A2, RHEX, DEPDC5, TAF8, LGALS8, STPG4, HARBI1, ATP11A, RELCH, CIITA, JMJD1C, ZNF142, CD46, TMEM161B, DIDO1, HERPUD1, BIRC6, ATXN7, PLSCR2, TRABD,
ZNF761, YARS2, DOCK2, POLG, HELB, MASP2, RP11-458D21.5, MT-CYB, PTK2B, PRP4K, ITGAL, NUFIP2, RGS17P1, NOA1, MTRF1, DCLRE1C, RABGGTB, ZNF700, NBPF12, CEP192, COPA, VCPIP1, SRSF2, PSD4, B4GALNT2,
CHUK, CD55, SMG1P4, SLC26A1, AP4E1, FAM217A, POC1B, MON2, PARP8, EIF2A, RNF125, SLC36A3, EZH1, COQ10A, ZNF587, PLEKHM3, MRRF, AC006946.12, TMEM69, RP4-612C19.2, USP16, SMCR8, SPRYD4, ZNF224, OTUD4
